# PD169990

Organism: Homo sapiens
Source: Probes & Drugs

Targets (9):
- JAK3 (Janus kinase 3): biochemical pActivity 6.08
- TEC (tec protein tyrosine kinase): biochemical pActivity 7.42
- EGFR (epidermal growth factor receptor): biochemical pActivity 6.36
- BMX (BMX non-receptor tyrosine kinase): biochemical pActivity 8.42
- BLK (BLK proto-oncogene, Src family tyrosine kinase): biochemical pActivity 7.67
- ERBB4 (erb-b2 receptor tyrosine kinase 4): biochemical pActivity 7.8
- TXK (TXK tyrosine kinase): biochemical pActivity 6.53
- ERBB2 (erb-b2 receptor tyrosine kinase 2): biochemical pActivity 6.57
- BTK (Bruton tyrosine kinase): covalent; biochemical pActivity 8.66; cellular pActivity 8.92
